Organism: Canis lupus familiaris
Source: Gene Ontology annotations
Aspect: molecular function
Evidence codes: IBA biological aspect of ancestor; IEA electronic annotation

Genes annotated directly (2):
- ACO1 (aconitase 1): enables, IBA; IEA
- IREB2: enables, IBA; IEA

GO term: iron-responsive element binding
Binding to an iron-responsive element, a regulatory sequence found in the 5'- and 3'-untranslated regions of mRNAs encoding many iron-binding proteins.
Identifier: GO:0030350
Synonyms: IRE binding
Parent terms: is a mRNA binding
